Organism: Canis lupus familiaris
Source: Gene Ontology annotations
Aspect: biological process
Evidence codes: IEA electronic annotation

Genes annotated directly: involved in, IEA (7):
LIFR, STAT3, JAK2, OSM, OSMR, CTF1, JAK1

GO term: oncostatin-M-mediated signaling pathway
The series of molecular signals initiated by oncostatin-M (OSM) binding to its receptor on the surface of a target cell, and ending with the regulation of a downstream cellular process, e.g. transcription. OSM can signal via at least two different receptors (a specific receptor and a LIF receptor) to activate different downstream signal transduction pathways.
Identifier: GO:0038165
Synonyms: oncostatin-M signaling pathway; OSM signaling pathway
Parent terms: is a cytokine-mediated signaling pathway
